Organism: Canis lupus familiaris
Source: Gene Ontology annotations
Aspect: biological process
Evidence codes: IBA biological aspect of ancestor; IEA electronic annotation

Genes annotated directly (3):
- MTMR9 (myotubularin related protein 9): involved in, IBA; IEA
- MTMR2 (myotubularin related protein 2): involved in, IBA; IEA
- MTM1 (myotubularin 1): involved in, IBA; IEA

Genes annotated directly: involved in, IEA (25):
BPNT2, SACM1L, OCRL, MTMR10, INPPL1, SYNJ2, MTMR12, INPP5K, INPP5F, MTMR3, SYNJ1, MTMR7, PTEN, MTMR6, BPNT1, IMPA1, INPP5D, MTMR4, INPP5A, LOC487974, INPP1, MTMR11, INPP5J, INPP5B, IMPA2

Genes annotated directly: involved in, IEA; IBA (5):
FIG4, INPP5E, MTMR1, PIP4P1, PIP4P2

GO term: phosphatidylinositol dephosphorylation
The process of removing one or more phosphate groups from a phosphatidylinositol.
Identifier: GO:0046856
Synonyms: phosphoinositide dephosphorylation
Parent terms: is a phosphatidylinositol metabolic process; is a phospholipid dephosphorylation
